Organism: Saccharomyces cerevisiae S288C
Source: Alliance of Genome Resources disease annotations
Evidence codes: IEA electronic annotation

Associated genes (2):
- RTN1 (Rtn1p): implicated via orthology, IEA based on Rtnl1 (Dme)
- RTN2 (Rtn2p): implicated via orthology, IEA based on RTN2 (Hsa), Rtnl1 (Dme)

Disease: hereditary spastic paraplegia 12
A hereditary spastic paraplegia that has material basis in mutation in the RTN2 gene on chromosome 19q13.
Identifier: DOID:0110765
Synonyms: autosomal dominant spastic paraplegia 12; autosomal dominant spastic paraplegia type 12; RTN2-RELATED CONDITION; SPG12
Parent terms: is a autosomal dominant disease; is a hereditary spastic paraplegia
